# Clostridium difficile infection

Organism: Homo sapiens
Source: Enrichr library DisGeNET
Set type: genes associated with a disease
Resource: https://www.disgenet.org

Genes (16):
NAA25, AZI2, NT5C2, TAB3, SLC9A3, GZMM, MAX, NAPSA, ATP12A, NCKAP1, CXCL8, TRMO, ACOT8, IL4, NAP1L1, MBL2
